microRNA set: SPPL2A
Species: Homo sapiens
Database: miEAA, miRTarBase mature

microRNAs (111):
hsa-miR-1200, hsa-miR-1247-3p, hsa-miR-1271-5p, hsa-miR-1277-5p, hsa-miR-1278, hsa-miR-1306-5p, hsa-miR-138-2-3p, hsa-miR-142-3p, hsa-miR-142-5p, hsa-miR-16-1-3p, hsa-miR-1827, hsa-miR-183-5p, hsa-miR-190a-3p, hsa-miR-1910-3p, hsa-miR-1915-3p, hsa-miR-1976, hsa-miR-219b-3p, hsa-miR-223-3p, hsa-miR-24-3p, hsa-miR-2467-3p, hsa-miR-302f, hsa-miR-3174, hsa-miR-3178, hsa-miR-3612, hsa-miR-3655,
hsa-miR-3674, hsa-miR-377-5p, hsa-miR-425-5p, hsa-miR-4257, hsa-miR-4264, hsa-miR-4279, hsa-miR-4284, hsa-miR-4324, hsa-miR-4433a-3p, hsa-miR-4528, hsa-miR-4649-3p, hsa-miR-4695-5p, hsa-miR-4697-3p, hsa-miR-4722-3p, hsa-miR-4724-5p, hsa-miR-4726-3p, hsa-miR-4743-5p, hsa-miR-4768-3p, hsa-miR-4772-3p, hsa-miR-4785, hsa-miR-498-5p, hsa-miR-5000-5p, hsa-miR-5007-3p, hsa-miR-5011-5p, hsa-miR-5091,
hsa-miR-544b, hsa-miR-548a-3p, hsa-miR-548a-5p, hsa-miR-548ab, hsa-miR-548ad-5p, hsa-miR-548ae-5p, hsa-miR-548ak, hsa-miR-548am-5p, hsa-miR-548ap-5p, hsa-miR-548aq-5p, hsa-miR-548ar-3p, hsa-miR-548ar-5p, hsa-miR-548as-5p, hsa-miR-548au-5p, hsa-miR-548av-5p, hsa-miR-548ay-5p, hsa-miR-548az-3p, hsa-miR-548b-5p, hsa-miR-548bb-5p, hsa-miR-548c-5p, hsa-miR-548d-5p, hsa-miR-548e-3p, hsa-miR-548f-3p, hsa-miR-548h-5p, hsa-miR-548i,
hsa-miR-548j-5p, hsa-miR-548k, hsa-miR-548l, hsa-miR-548o-5p, hsa-miR-548w, hsa-miR-548y, hsa-miR-551b-5p, hsa-miR-5580-3p, hsa-miR-559, hsa-miR-5590-3p, hsa-miR-5702, hsa-miR-5739, hsa-miR-580-5p, hsa-miR-6073, hsa-miR-6086, hsa-miR-622, hsa-miR-642a-3p, hsa-miR-642b-3p, hsa-miR-6499-5p, hsa-miR-650, hsa-miR-6511a-5p, hsa-miR-665, hsa-miR-6727-3p, hsa-miR-6747-3p, hsa-miR-6764-5p,
hsa-miR-6807-5p, hsa-miR-6808-5p, hsa-miR-6840-3p, hsa-miR-6893-5p, hsa-miR-7977, hsa-miR-8054, hsa-miR-873-5p, hsa-miR-921, hsa-miR-937-5p, hsa-miR-940, hsa-miR-96-5p
